olefinic compound metabolic process
Xenopus laevis, Gene Ontology annotations

The chemical reactions and pathways involving an olefinic compound, any compound which contains a carbon-carbon double bond (aka C=C).

Identifier: GO:0120254
Synonyms: alkene substituted compound metabolic process; alkene substituted compound metabolism
Parent terms: is a metabolic process
Child terms with annotated genes: retinol metabolic process (3)
Aspect: biological process
Evidence codes: IEA electronic annotation

Genes annotated directly (2):
- rpe65.L (retinal pigment epithelium-specific protein 65kDa L homeolog): acts upstream of or within, IEA
- rpe65.S (retinal pigment epithelium-specific protein 65kDa S homeolog): acts upstream of or within, IEA

Further genes annotated to more specific terms (3):
- lrat.L (lecithin retinol acyltransferase L homeolog)
- rdh10.L (retinol dehydrogenase 10 L homeolog)
- rdh10.S (retinol dehydrogenase 10 S homeolog)
